Organism: Xenopus laevis
Source: Alliance of Genome Resources disease annotations
Evidence codes: IEA electronic annotation

Associated genes (1):
- dcaf17.L (DDB1 and CUL4 associated factor 17 L homeolog): implicated via orthology, IEA based on DCAF17 (Hsa)

Disease: Woodhouse-Sakati syndrome
A syndrome characterized by hypogonadism, alopecia, diabetes mellitus, intellectual deficit and extrapyramidal signs with choreoathetoid movements and dystonia that has material basis in homozygous or compound heterozygous mutation in the DCAF17 gene on chromosome 2q31.1.
Identifier: DOID:0112264
Synonyms: diabetes-hypogonadism-deafness-intellectual disability syndrome; diabetes-hypogonadism-hearing loss-intellectual disability syndrome; hypogonadism, alopecia, diabetes mellitus, mental retardation, and extrapyramidal syndrome; hypogonadism, alopecia, diabetes mellitus, mental retardation, deafness, and extrapyramidal syndrome; progressive extrapyramidal disorder with primary hypogonadism, mental retardation, alopecia; progressive extrapyramidal disorder with primary hypogonadism, mental retardation, and alopecia
Parent terms: is a autosomal recessive disease; is a intellectual disability; is a hypogonadism; is a syndrome; is a basal ganglia disease; is a Cardiac Arrhythmias; is a diabetes mellitus; is a alopecia
